microRNA set: NONHSAG039669
Species: Homo sapiens
Database: miEAA, NPInter mature

microRNAs (24):
- hsa-miR-1224-3p
- hsa-miR-129-2-3p
- hsa-miR-129-5p
- hsa-miR-146a-3p
- hsa-miR-146b-5p
- hsa-miR-149-3p
- hsa-miR-185-3p
- hsa-miR-27b-3p
- hsa-miR-30b-3p
- hsa-miR-30d-3p
- hsa-miR-30e-3p
- hsa-miR-3167
- hsa-miR-323a-3p
- hsa-miR-329-3p
- hsa-miR-33a-3p
- hsa-miR-33b-3p
- hsa-miR-342-3p
- hsa-miR-362-5p
- hsa-miR-4306
- hsa-miR-4644
- hsa-miR-503-3p
- hsa-miR-532-3p
- hsa-miR-7153-5p
- hsa-miR-876-5p
